# NONHSAG019869

Organism: Homo sapiens
Source: miEAA, NPInter mature

microRNAs (2):
hsa-miR-491-3p, hsa-miR-665
